microRNA: mmu-mir-132
Species: Mus musculus
Database: miRecords validated targets

Validated targets (7):
- Btg2 (BTG anti-proliferation factor 2): PMID 21118894
- Ep300 (E1A binding protein p300): PMID 21118894
- Kdm5a (lysine demethylase 5A): PMID 21118894
- Mecp2 (methyl CpG binding protein 2): PMID 21118894
- Mmp9 (matrix metallopeptidase 9): PMID 21057503
- p250RhoGAP: PMID 21372146
- Paip2a: PMID 21118894
